Relations of Homo sapiens USP45 in curated interaction databases, through Pathway Commons

USP45 interacts with BMPR1B (BIND/HPRD) [PMID 15761153]; CDK1 (IntAct/BioGRID) [PMID 19615732]; CFL1 (IntAct/BioGRID) [PMID 30021884]; CORO1C (IntAct/BioGRID) [PMID 19615732]; CSNK2B (BioGRID) [PMID 35271311]; ERCC1 (BioGRID) [PMID 25538220, 30258100]; ERCC4 (BioGRID) [PMID 25538220]; FARS2 (IntAct/BioGRID) [PMID 19615732]; FLNA (IntAct/BioGRID) [PMID 19615732]; H2BC18 (IntAct/BioGRID) [PMID 30021884]; H2BC9 (IntAct/BioGRID) [PMID 30021884]; IGKV4-1 (IntAct/BioGRID) [PMID 19615732]; MAPRE1 (IntAct) [PMID 26496610]; MYH10 (IntAct/BioGRID) [PMID 19615732, 25538220]; MYH9 (IntAct/BioGRID) [PMID 19615732, 25538220]; MYL12B (IntAct/BioGRID) [PMID 19615732, 25538220]; MYL6 (IntAct/BioGRID) [PMID 19615732]; NOP53 (IntAct/BioGRID) [PMID 19615732]; PIK3CG (IntAct/BioGRID) [PMID 19615732]; POLR2G (IntAct/BioGRID) [PMID 19615732]; PPP5C (IntAct/BioGRID) [PMID 26496610]; PYGB (BioGRID) [PMID 19615732]; RALY (IntAct/BioGRID) [PMID 19615732]; RBM7 (IntAct/BioGRID) [PMID 26496610]; RBMX (IntAct/BioGRID) [PMID 19615732, 25538220].
USP45 interacts with RTCA (IntAct/BioGRID) [PMID 19615732]; SAFB (IntAct/BioGRID) [PMID 19615732]; SF3A2 (IntAct/BioGRID) [PMID 19615732]; SLX4 (BioGRID) [PMID 25538220]; SMAD1 (BIND/HPRD) [PMID 15761153]; SMURF1 (BIND/HPRD) [PMID 15761153]; SPDL1 (BioGRID) [PMID 30258100]; SRBD1 (IntAct/BioGRID) [PMID 19615732]; TGFBR1 (BIND/HPRD) [PMID 15761153]; TMOD3 (IntAct/BioGRID) [PMID 19615732]; UBC (BioGRID) [PMID 29576527]; WIZ (IntAct/BioGRID) [PMID 26496610]; YLPM1 (IntAct/BioGRID) [PMID 19615732]; ZFR (IntAct/BioGRID) [PMID 19615732, 25538220]; ZNF488 (BioGRID) [PMID 19615732].